# autosomal recessive congenital ichthyosis 10

Organism: Xenopus tropicalis
Source: Alliance of Genome Resources disease annotations
Evidence codes: IEA electronic annotation

An autosomal recessive congenital ichthyosis characterized by generalized ichthyosis, moderade erythroderma, palmoplantar keratoderma and hypergranulosis that has material basis in homozygous mutation in the PNPLA1 gene on chromosome 6p21.

Associated genes (1):
- pnpla1 (patatin like phospholipase domain containing 1): implicated via orthology, IEA based on PNPLA1 (Hsa), Pnpla1 (Mmu)

Identifier: DOID:0060719
Synonyms: ARCI10; Ichthyosis, PNPLA1-related; PNPLA1-RELATED CONDITION
Parent terms: is a autosomal recessive congenital ichthyosis
